branchiootic syndrome 1
Xenopus tropicalis, Alliance of Genome Resources disease annotations

A branchiootic syndrome that has material basis in heterozygous mutation in the EYA1 gene on chromosome 8q13.

Identifier: DOID:0061209
Synonyms: BOS1; BO syndrome 1
Parent terms: is a autosomal dominant disease; is a branchiootic syndrome
Evidence codes: IEA electronic annotation

Associated genes (1):
- eya1 (EYA transcriptional coactivator and phosphatase 1): implicated via orthology, IEA based on EYA1 (Hsa)
